Organism: Homo sapiens
Source: Harmonizome dataset DISEASES Text-mining Gene-Disease Association Evidence Scores
Set type: disease
Association: gene-disease associations from automated text-mining of biomedical literature
Measurement: association by text-mining

Genes (85):
KLK3, PDE5A, GNRH1, PRL, ADRA1D, SHBG, BMP2K, HFE, BCR, ACE, TRH, INS, KLHL27, POMC, NOS3, TF, TTR, VIP, AR, LHB, PDLIM2, CLCF1, ZNF135, DECR1, SIRPA,
MVD, USH1G, MPIG6B, KCNMA1, NOS1, HJV, LACTB, SHC4, LIF, TFR2, NPS, CFD, ADRA1A, INA, AAAS, NAA50, ADCYAP1, APEX1, HRH1, EZR, FTL, ZDHHC23, POLK, TGFB3, HAMP,
FMR1, PDE4A, CLNK, SHH, UGT2B7, NDUFB9, ECI1, RBMS1, IGLL5, GRHL1, FBLIM1, CSN3, NPY, FTH1, RPIA, CAV1, FLNA, CASK, TFG, SARS1, NOVA2, REN, PCLAF, IGF1, LATS2,
SRR, SACS, GP2, TRPC6, ALB, RNASE3, SLC40A1, CRH, TGFB2, ADA

Set: impotence
